# hsa-miR-4772-5p

Organism: Homo sapiens
Source: Harmonizome dataset TargetScan Predicted Nonconserved microRNA Targets
Set type: microRNA
Association: target gene-microRNA associations predicted using nonconserved miRNA seed sequences
Measurement: association by computational motif search

Genes (266):
ABCA9, DBR1, APOBEC3B, SLC2A5, ABCB5, PFKM, ASB3, ANTXR1, WDR44, ANKUB1, PHACTR3, ITGB3BP, APOBEC3A, ALDOB, LINC01565, DUS4L, POLR2C, STIL, RNPEP, TRPA1, LAMTOR3, TAF9B, NUCLEOLIN, CRLS1, ANKRD34C,
TRAT1, RAPH1, SLC37A3, GPX8, SMC1B, ITGA9, GSTM4, ZNF780A, HNRNPH1, MSRB2, KDELR3, CFAP161, WDR20, GPR158, LTA, CLEC17A, ZNG1B, NPAP1, OSBPL2, PAAF1, SLC35F1, CREB3L4, EXD2, TMLHE, ZNF839,
ZMYM2, FOXN2, KBTBD4, F8, BLTP2, TPRG1, SLAMF1, ZNF763, CNPY2, TIPRL, GAB4, GALNT6, LSP1, ABCG5, DAP, FREM1, ZMAT4, TIMM17A, OGFOD1, KCNA2, UCP2, TTC1, MINDY1, AKAP12, CALD1,
LHX6, PSMB11, ADCY3, YTHDC2, IDO2, AFAP1L1, SIDT1, KDM1A, GATD3, GSR, OPA3, SERP2, SLC39A3, C10orf105, HTR3C, SEC14L5, EDARADD, NSD2, B3GNT9, TRIM10, PIKFYVE, NT5M, PATJ, DGKE, VCP,
PLEKHM1, EPN3, DNAI1, PDE7A, SCARA5, TBC1D1, TMX3, DNMBP, MMUT, PPP2R2C, SAA2, ACSM5, SLC24A1, PROSER2, SLC30A3, GLYATL1, KAT6A, AK5, TNFSF15, AZI2, COL18A1, TADA1, PAPOLG, DOCK8, AFF3,
CLN5, LAMP2, BCL2, KDF1, TMEM87A, STK40, SLC2A2, SAMSN1, WAC, MANBAL, PCSK7, PPM1B, STK17B, PLCL2, KRT10-AS1, NAA60, DNAJC9, CD300LF, GPR55, ZNF527, ZSCAN29, SPHK2, SPAST, GDPD1, TTI1,
PSTPIP2, CYTH4, RNF139, STN1, ATG16L1, GJA5, CD109, RP2, DNAJC15, PCMTD1, SGK1, PDE6A, SCGB1D1, PAK1, CSMD2, USP2, KY, OR11A1, HDHD5, RAB3IP, UFD1, CPLANE2, MOB3B, HEBP1, MED19,
HSPA13, PEX5L, SLC22A11, ALG9, CD59, CDV3, ZNF195, NF2, RPL31, CEACAM1, TMEM143, LIN28A, KIF14, ERCC4, C11orf58, UQCR10, FNDC3A, PABIR3, TUBB, CMIP, SFTPC, CDK16, PTPN5, EMCN, ARMC8,
PLD1, CHI3L1, MROH9, UBA5, C17orf78, SCGB1D2, SCGB1D4, TCP10L, DOCK5, IGSF1, MAP7, HOXB6, ZNF774, FLCN, MXD1, LCE2A, ACOT9, LRBA, ACTMAP, GDA, GLT8D1, GPX1, SHROOM4, KRT6B, GAB2,
SPATS2L, WNT16, JADE2, CTXN3, MICU3, PPARGC1A, EIF2A, ATP10D, OPRPN, LZTR1, TSPAN33, PSAPL1, CIP2A, ENDOV, CEP104, IL17REL, KANSL1L, AKNA, SH3GL2, LCN10, RTP1, KREMEN1, CORO1C, FAM169A, PCSK2,
FNDC3B, PRSS23, KPNB1, CDK5R2, S100B, FUT1, SCARA3, KDR, BTN2A2, NASP, FRMPD2, KCNK13, UQCRQ, H1-7, ATPSCKMT, KLHL6

Link: http://www.targetscan.org/cgi-bin/targetscan/vert_70/targetscan.cgi?mirg=hsa-miR-4772-5p
